Organism: Homo sapiens
Source: DisGeNET, all sources
Class: Disease or Syndrome

Score 0.3 or more (4):
GRIN2A, HK1, TTPA, MFSD2A

Score 0.1 to 0.3 (129):
- ARID1B (AT-rich interaction domain 1B)
- DEAF1 (DEAF1 transcription factor)
- SMARCB1 (SWI/SNF related BAF chromatin remodeling complex subunit B1)
- SRCAP (Snf2 related CREBBP activator protein)
- ABCB7 (ATP binding cassette subfamily B member 7)
- ACOX1 (acyl-CoA oxidase 1)
- AGA (aspartylglucosaminidase)
- ARG1 (arginase 1)
- STS (steroid sulfatase)
- ASAH1 (N-acylsphingosine amidohydrolase 1)
- ALDH7A1 (aldehyde dehydrogenase 7 family member A1)
- BBS1 (Bardet-Biedl syndrome 1)
- BBS2 (Bardet-Biedl syndrome 2)
- BBS4 (Bardet-Biedl syndrome 4)
- CPT1A (carnitine palmitoyltransferase 1A)
- CTNNB1 (catenin beta 1)
- CYP27A1 (cytochrome P450 family 27 subfamily A member 1)
- DDOST (dolichyl-diphosphooligosaccharide--protein glycosyltransferase non-catalytic subunit)
- DDX3X (DEAD-box helicase 3 X-linked)
- EYA1 (EYA transcriptional coactivator and phosphatase 1)
- FKTN (fukutin)
- GPC4 (glypican 4)
- FH (fumarate hydratase)
- FOXI1 (forkhead box I1)
- FLII (FLII actin remodeling protein)
- FMR1 (fragile X messenger ribonucleoprotein 1)
- MTOR (mechanistic target of rapamycin kinase)
- GATA2 (GATA binding protein 2)
- GBA1 (glucosylceramidase beta 1)
- GCDH (glutaryl-CoA dehydrogenase)
- GPC3 (glypican 3)
- GNAQ (G protein subunit alpha q)
- GRID2 (glutamate ionotropic receptor delta type subunit 2)
- HAL (histidine ammonia-lyase)
- HBA1 (hemoglobin subunit alpha 1)
- HBA2 (hemoglobin subunit alpha 2)
- HLA-B (major histocompatibility complex, class I, B)
- IL12B (interleukin 12B)
- KCNJ10 (potassium inwardly rectifying channel subfamily J member 10)
- MANBA (mannosidase beta)
- MAPT (microtubule associated protein tau)
- MECP2 (methyl-CpG binding protein 2)
- MITF (melanocyte inducing transcription factor)
- KMT2A (lysine methyltransferase 2A)
- MYH3 (myosin heavy chain 3)
- NEU1 (neuraminidase 1)
- NF2 (NF2, moesin-ezrin-radixin like (MERLIN) tumor suppressor)
- NPHP1 (nephrocystin 1)
- OPHN1 (oligophrenin 1)
- PAX1 (paired box 1)
- PDGFB (platelet derived growth factor subunit B)
- SLC26A4 (solute carrier family 26 member 4)
- PIK3R1 (phosphoinositide-3-kinase regulatory subunit 1)
- PTEN (phosphatase and tensin homolog)
- NECTIN1 (nectin cell adhesion molecule 1)
- RAD21 (RAD21 cohesin complex component)
- RPS6KA3 (ribosomal protein S6 kinase A3)
- STIM1 (stromal interaction molecule 1)
- TAT (tyrosine aminotransferase)
- TBX1 (T-box transcription factor 1)
- TBXAS1 (thromboxane A synthase 1)
- MLX (MAX dimerization protein MLX)
- TFAP2A (transcription factor AP-2 alpha)
- TGFB1 (transforming growth factor beta 1)
- TYROBP (transmembrane immune signaling adaptor TYROBP)
- VHL (von Hippel-Lindau tumor suppressor)
- CXCR4 (C-X-C motif chemokine receptor 4)
- MKKS (MKKS centrosomal shuttling protein)
- GDF5 (growth differentiation factor 5)
- SMC1A (structural maintenance of chromosomes 1A)
- NAA10 (N-alpha-acetyltransferase 10, NatA catalytic subunit)
- SMC3 (structural maintenance of chromosomes 3)
- LARGE1 (LARGE xylosyl- and glucuronyltransferase 1)
- WASHC5 (WASH complex subunit 5)
- MED12 (mediator complex subunit 12)
- POMT1 (protein O-mannosyltransferase 1)
- RAI1 (retinoic acid induced 1)
- SEPTIN9 (septin 9)
- SDCCAG8 (SHH signaling and ciliogenesis regulator SDCCAG8)
- PNPLA6 (patatin like domain 6, lysophospholipase)
- IFT27 (intraflagellar transport 27)
- PLPBP (pyridoxal phosphate binding protein)
- TRIM32 (tripartite motif containing 32)
- IQSEC2 (IQ motif and Sec7 domain ArfGEF 2)
- ADNP (activity dependent neuroprotector homeobox)
- NIPBL (NIPBL cohesin loading factor)
- PNKD (PNKD metallo-beta-lactamase domain containing)
- IFT172 (intraflagellar transport 172)
- BBS9 (Bardet-Biedl syndrome 9)
- CCDC22 (CCC complex scaffolding subunit CCDC22)
- GMPPB (GDP-mannose pyrophosphorylase B)
- POMT2 (protein O-mannosyltransferase 2)
- SCAPER (S-phase cyclin A associated protein in the ER)
- WDPCP (WD repeat containing planar cell polarity effector)
- ZDHHC9 (zDHHC palmitoyltransferase 9)
- SUFU (SUFU negative regulator of hedgehog signaling)
- UPB1 (beta-ureidopropionase 1)
- TREM2 (triggering receptor expressed on myeloid cells 2)
- RNF216 (ring finger protein 216)
- LZTFL1 (leucine zipper transcription factor like 1)
- DYM (dymeclin)
- BCOR (BCL6 corepressor)
- MKS1 (MKS transition zone complex subunit 1)
- SETD5 (SET domain containing 5)
- BBS7 (Bardet-Biedl syndrome 7)
- POMGNT1 (protein O-linked mannose N-acetylglucosaminyltransferase 1 (beta 1,2-))
- HDAC8 (histone deacetylase 8)
- ZC4H2 (zinc finger C4H2-type containing)
- UPF3B (UPF3B regulator of nonsense mediated mRNA decay)
- CCDC28B (coiled-coil domain containing 28B)
- FKRP (fukutin related protein)
- BBS10 (Bardet-Biedl syndrome 10)
- CEP290 (centrosomal protein 290)
- ARL6 (ARF like GTPase 6)
- ORAI1 (ORAI calcium release-activated calcium modulator 1)
- BBIP1 (BBSome interacting protein 1)
- FOXP2 (forkhead box P2)
- PRRT2 (proline rich transmembrane protein 2)
- RAB39B (RAB39B, member RAS oncogene family)
- TTC8 (tetratricopeptide repeat domain 8)
- BBS5 (Bardet-Biedl syndrome 5)
- B3GALNT2 (beta-1,3-N-acetylgalactosaminyltransferase 2)
- CFAP418 (cilia and flagella associated protein 418)
- VPS13B (vacuolar protein sorting 13 homolog B)
- DNAAF4 (dynein axonemal assembly factor 4)
- BBS12 (Bardet-Biedl syndrome 12)
- SAMD9L (sterile alpha motif domain containing 9 like)
- NALCN (sodium leak channel, non-selective)
- SLC13A5 (solute carrier family 13 member 5)

Score below 0.1, mostly text-mined (50):
FOXP1, CALCR, CALR, FOXG1, SLC6A8, EBF3, ABCD2, CHD3, CSE1L, CTNND1, EEF1A2, AFF2, HNRNPU, HTC2, ITGA4, MEF2C, MTR, MSD, PAFAH1B1, PAK3, PSD, SI, SOX3, UBE3A, YWHAE,
ARID1A, CUL4B, BANF1, SYNGAP1, MGAM, BCAR1, HNRNPDL, DHX30, SATB2, SF3B1, SHC2, SETBP1, CNTNAP2, SRPX2, TET2, CDK5RAP2, NIPA2, TRAPPC9, TUBGCP5, ANTXR2, CNTN4, RASGEF1B, ASXL1, CHAMP1, TMX2-CTNND1

Disease: Speech Disorders
UMLS: C0037822
